# ZNF705D (zinc finger protein 705D)

Organism: Homo sapiens
Source: ChEA3 tissue library, prostate
Content: genes co-expressed with the factor in samples of this tissue

Co-expressed genes (300):
TRAV8-5, GUSBP8, WI2-2334D6.1, RP11-61K20.1, RAB11AP1, RP1-101K10.4, OR1L8, OR4C46, AKR1B1P7, RP11-793I11.1, ZNF705B, FTLP5, FTLP15, ATP5PBP6, RP3-399J4.2, CETP, RP11-10D7.5, MMRN1, CTD-2302E22.1, RP11-322E11.6, HMGB1P29, RPS7P13, RP1-290F12.3, CARD16, FABP5P10,
UBBP5, RP11-307L3.2, AC013470.8, RPL12P39, RPL17P2, AP000281.1, SLC25A6P2, RPL7P56, MYL12AP1, AC004692.5, PGDP1, RP11-123J14.1, ARF4P1, RPLP0P7, SLC25A6P4, TPT1P2, RPL11P5, RBMX2P5, RPL7AP64, RP11-3K16.1, RP11-114F3.2, BDH2P1, RP11-193E15.4, UBA52P3, RPL35P9,
HNRNPA3P7, CTD-2046J7.1, ARPC3P5, RPL27AP8, RP11-606P2.1, RP11-438P9.2, RP11-454P7.1, RP11-173E2.1, RPS27AP1, GS1-21A4.2, RPL12P34, CCDC197, RP13-258O15.1, EIF1P3, MTND4LP1, RP1-181J22.1, UBE2D3P1, RP11-3D23.1, RPS26P54, IFITM9P, RP11-259P15.4, RP11-166B14.1, FDPSP5, RP11-218F4.2, CTB-47B8.1,
CTD-2587H24.1, AMD1P2, SLC25A5P2, RPL15P21, RPL23AP41, HSPA8P20, RPL34P27, RP11-336N8.3, RP11-73B8.1, RPL3P11, AC068522.4, RP11-439I14.1, ERP29P1, IGSF23, RP11-84H6.1, RP11-407P2.1, RP11-467I20.3, RP11-1099M24.8, RP11-255I10.1, RP11-316E14.2, RP11-864G5.1, RPL35AP21, PSMC1P9, RPL21P103, RPL5P28,
HNRNPA1P24, TUBBP9, RPS26P11, ICAM2, PSG9, ATP5MC2P4, RPL21P67, RPL7P12, HMGB1P13, GAPDHP14, FTLP2, RPL31P63, RP11-335F8.2, RP11-1018J11.1, HTR1B, TCN2, TOMM20P4, BTF3P13, RPL21P65, RP11-713C19.2, YWHAZP2, RPL23AP75, EIF3LP1, AC002310.17, RP11-941H19.2,
EIF4A1P9, RP11-30K9.1, RPL34P18, ZNF705G, HNRNPA1P23, RP11-346C16.4, AC012065.5, SPATA3, RPL3P10, EIF4A2P4, MMP1, HNRNPA1P71, RP11-83J16.3, GAPDHP31, RP1-249H1.3, RPL5P25, HMGB1P26, NDUFB4P12, RPSAP7, CLEC14A, AC002069.5, CTD-2228K2.2, NPM1P32, RP11-435F17.1, RP4-792G4.3,
RPL36AP40, AP000797.1, RPL7P49, PRR29, RPL21P132, RPL15P2, RP11-715J22.1, RPL21P127, RP1-228H13.1, ELOCP2, AC097711.1, RPL3P5, RPLP1P13, ADGRF5P2, GS1-44D20.1, H3C9P, HMGB3P5, RPL13AP23, SETP4, EFEMP1, RPL31P35, RPL17P43, RPS15AP38, RPL7P24, ST13P19,
RPS4XP20, EIF3LP2, RPL21P2, RP11-696L21.2, CCL15-CCL14, RPL7P38, RP11-686D22.7, TM6SF1, RPL21P11, PPIAP15, GAPDHP76, RPL12P35, RPS10P16, TMEM71, RP11-248J23.5, RP11-449L13.2, RPL17P26, ECSCR, LSM3P2, RP11-325E14.2, RPL12P41, RPS3AP49, BTF3P10, RPL7P59, RPL36AP21,
RP1-292B18.1, RP11-157F20.1, RP3-375P9.2, DNAJB5P1, RPL7P13, GAPDHP28, CTD-2515H24.1, RP11-9D8.1, AC008694.2, RPL9P2, AC073072.7, RP11-745A24.2, RPL35P1, RPL5P6, HMGB1P4, RPL12P8, ERVFRD-1, LA16C-360H6.2, RPL10AP5, RPL21P39, GPATCH11P1, AC098824.6, RPL21P4, NPM1P31, RP11-680H20.1,
RP11-123M21.2, RPL14P3, RP11-324H7.1, AC111155.1, ATP5F1AP3, HNRNPA1P56, RP11-734J24.1, RP11-209A2.1, AC079834.1, RP5-1009N12.1, PROS2P, AC013429.5, DNAJA1P2, PHOX2A, RPL9P18, RPL7P33, NPM1P19, RPSAP63, AP000357.4, RPL7P44, AC010677.5, RPL21P111, ANXA2P2, LRRC17, BCLAF1P2,
RPS10P3, RPL19P21, NOP56P1, RPL17P33, RP1-159M24.1, RPS4XP3, PTGES3P3, RP11-761B3.1, RPS15AP24, RPL7P47, CTA-351J1.1, RP11-129B9.1, RP11-193H5.2, EIF4A2P3, RPSAP74, RPL5P22, AC006386.1, AC012005.1, RP11-219G10.1, RPL21P120, CTD-2161E19.1, RP1-127B20.4, HNRNPA1P55, RP11-16F15.2, CTD-2267D19.4,
GAPDHP69, HNRNPKP2, RPSAP49, RP11-274E7.2, RPS3P6, MYCT1, AC016734.2, RSU1P1, TPT1P6, EEF1A1P2, RPL5P32, RPL21P18, RPL21P10, TM4SF18, RP11-392P7.1, RPL7P58, RP1-140J1.4, RPL35P4, RP11-104G3.7, RPL15P20, RP11-613M5.2, EEF1B2P1, EEF1A1P26, HNRNPA1P4, RP11-564A8.4
